# TG(20:3n6/20:0/22:2(13Z,16Z))

Organism: Homo sapiens
Source: Harmonizome dataset HMDB Metabolites of Enzymes
Set type: metabolite
Association: protein-metabolite associations by manual literature curation
Measurement: association by literature curation

Genes (34):
- APOA1 (apolipoprotein A1)
- APOA4 (apolipoprotein A4)
- APOA5 (apolipoprotein A5)
- APOB (apolipoprotein B)
- APOC3 (apolipoprotein C3)
- APOE (apolipoprotein E)
- CD36 (CD36 molecule (CD36 blood group))
- CEL (carboxyl ester lipase)
- CES1 (carboxylesterase 1)
- CETP (cholesteryl ester transfer protein)
- CPT1A (carnitine palmitoyltransferase 1A)
- CPT1B (carnitine palmitoyltransferase 1B)
- CPT2 (carnitine palmitoyltransferase 2)
- DGAT1 (diacylglycerol O-acyltransferase 1)
- DGAT2 (diacylglycerol O-acyltransferase 2)
- LIPA (lipase A, lysosomal acid type)
- LIPC (lipase C, hepatic type)
- LIPE (lipase E, hormone sensitive type)
- LIPF (lipase F, gastric type)
- LIPG (lipase G, endothelial type)
- LPL (lipoprotein lipase)
- MGLL (monoglyceride lipase)
- MOGAT1 (monoacylglycerol O-acyltransferase 1)
- MOGAT2 (monoacylglycerol O-acyltransferase 2)
- MOGAT3 (monoacylglycerol O-acyltransferase 3)
- MTTP (microsomal triglyceride transfer protein)
- P4HB (prolyl 4-hydroxylase subunit beta)
- PLB1 (phospholipase B1)
- PNLIP (pancreatic lipase)
- PNLIPRP1 (pancreatic lipase related protein 1)
- PNLIPRP2 (pancreatic lipase related protein 2 (gene/pseudogene))
- PNPLA3 (patatin like domain 3, 1-acylglycerol-3-phosphate O-acyltransferase)
- PNPLA4 (patatin like domain 4, phospholipase and triacylglycerol lipase)
- SLC27A1 (solute carrier family 27 member 1)

Link: http://www.hmdb.ca/metabolites/HMDB53703
